RPS6KA2 (Homo sapiens): relations recorded in curated interaction databases

RPS6KA2 interacts with ABI1 (BioGRID) [PMID 31678930]; ACTR10 (BioGRID) [PMID 33961781]; ACTR1B (BioGRID) [PMID 33961781]; ADAM18 (BioGRID) [PMID 33961781]; ADD3 (BioGRID) [PMID 31678930]; ADGRL2 (BioGRID) [PMID 31678930]; AGPAT1 (BioGRID) [PMID 31678930]; AHCYL1 (BioGRID) [PMID 31678930]; AHCYL2 (BioGRID) [PMID 31678930]; ALG5 (BioGRID) [PMID 31678930]; ALOX5 (IntAct/BioGRID) [PMID 28514442, 33961781]; AMHR2 (BioGRID) [PMID 33961781]; AP2M1 (BioGRID) [PMID 31678930]; APP (IntAct) [PMID 32814053]; ATP1B3 (BioGRID) [PMID 31678930]; BAD (HPRD) [PMID 10949026]; BBS1 (BioGRID) [PMID 31678930]; BCOR (BioGRID) [PMID 31678930]; BRAF (IntAct) [PMID 16810323]; BYSL (BioGRID) [PMID 31678930]; CAV1 (BioGRID) [PMID 31678930]; CD99 (BioGRID) [PMID 31678930]; CDC37 (BioGRID) [PMID 33961781]; CDC42BPB (BioGRID) [PMID 31678930]; CDCA3 (BioGRID) [PMID 31678930].
RPS6KA2 interacts with CDHR2 (IntAct/BioGRID) [PMID 32707033]; CLPTM1L (BioGRID) [PMID 31678930]; CPD (BioGRID) [PMID 31678930]; CREB1 (HPRD) [PMID 9687510]; CREBBP (BioGRID) [PMID 8756728]; CSNK2A2 (BioGRID) [PMID 31678930]; CSNK2B (IntAct/BioGRID) [PMID 21988832, 31678930, 32707033, 33961781]; CTNND1 (BioGRID) [PMID 31678930]; CXADR (BioGRID) [PMID 31678930]; DCTN3 (BioGRID) [PMID 33961781]; DCTN5 (BioGRID) [PMID 33961781]; DCTN6 (BioGRID) [PMID 33961781]; DDX41 (BioGRID) [PMID 36736316]; DGCR2 (BioGRID) [PMID 33961781]; DLG1 (IntAct) [PMID 29144123, 30126976]; DOCK4 (BioGRID) [PMID 31678930]; DSG2 (BioGRID) [PMID 31678930]; DVL1 (BioGRID) [PMID 31678930]; ECD (BioGRID) [PMID 31678930]; ECE2 (BioGRID) [PMID 26186194, 33961781]; EEF1AKMT3 (BioGRID) [PMID 33961781]; EEF1AKMT4 (BioGRID) [PMID 26186194, 33961781]; EEF1AKMT4-ECE2 (BioGRID) [PMID 26186194, 33961781]; EFHD1 (BioGRID) [PMID 31678930]; EFR3A (BioGRID) [PMID 31678930].
RPS6KA2 interacts with EIF3C (BioGRID) [PMID 36736316]; EIF3CL (BioGRID) [PMID 36736316]; EIF3D (BioGRID) [PMID 36736316]; ELMO2 (BioGRID) [PMID 31678930]; ENTR1 (BioGRID) [PMID 31678930]; EPB41L4B (BioGRID) [PMID 31678930]; EPHA2 (BioGRID) [PMID 31678930]; FAT1 (IntAct/BioGRID) [PMID 25852190]; FERMT2 (BioGRID) [PMID 31678930]; FGFR1 (IntAct/BioGRID) [PMID 32707033]; FGFR2 (IntAct/BioGRID) [PMID 28514442, 33961781]; FLNC (BioGRID) [PMID 21988832]; FLOT2 (BioGRID) [PMID 31678930]; FOS (BioGRID) [PMID 7623830]; FRS2 (BioGRID) [PMID 31678930]; FYN (IntAct/BioGRID) [PMID 28514442, 33961781]; GLB1 (BioGRID) [PMID 33961781]; GOPC (BioGRID) [PMID 31678930]; GRSF1 (IntAct/BioGRID) [PMID 25852190, 31678930, 32707033]; GTSE1 (BioGRID) [PMID 31678930]; HAUS1 (BioGRID) [PMID 31678930]; HNRNPL (BioGRID) [PMID 28611215]; HSP90AA1 (BioGRID) [PMID 22939624]; HSP90AB1 (IntAct) [PMID 22939624]; IBTK (BioGRID) [PMID 31678930].
RPS6KA2 interacts with IL17RA (IntAct/BioGRID) [PMID 28514442]; IPO7 (IntAct/BioGRID) [PMID 31678930, 32707033]; IPO8 (BioGRID) [PMID 31678930]; IPO9 (BioGRID) [PMID 31678930]; IRGC (IntAct/BioGRID) [PMID 28514442, 33961781]; IRS4 (BioGRID) [PMID 31678930]; ITGB1 (BioGRID) [PMID 31678930]; JUN (BioGRID) [PMID 7623830]; KIF1A (IntAct/BioGRID) [PMID 31678930, 32707033]; KIRREL1 (BioGRID) [PMID 31678930]; KLF11 (IntAct) [PMID 32814053]; KLHL25 (BioGRID) [PMID 33961781]; KPNA3 (BioGRID) [PMID 31678930]; L1CAM (HPRD) [PMID 8663493]; LTN1 (BioGRID) [PMID 31678930]; LTV1 (BioGRID) [PMID 31678930]; MACF1 (BioGRID) [PMID 31678930]; MAGI1 (HPRD) [PMID 16217014]; MAP2K1 (HPRD) [PMID 8939914]; MAP2K7 (BioGRID) [PMID 31678930]; MAPK1 (BIND/IntAct/BioGRID/HPRD) [PMID 8939914, 9915826, 12832467, 23602568, 25852190, 31678930 and 5 more]; MAPK13 (IntAct/BioGRID) [PMID 32707033]; MAPK3 (BIND/IntAct/BioGRID/HPRD) [PMID 8939914, 9155018, 12832467, 23602568, 25241761, 31678930 and 2 more]; MARCKS (BioGRID) [PMID 31678930]; MARCKSL1 (BioGRID) [PMID 31678930].
RPS6KA2 interacts with MAX (BIND) [PMID 12808131]; MCAM (BioGRID) [PMID 31678930]; MISP (IntAct/BioGRID) [PMID 28514442, 33961781]; MPP1 (BioGRID) [PMID 31678930]; MPP7 (BioGRID) [PMID 31678930]; MTMR1 (BioGRID) [PMID 31678930]; MTPAP (BioGRID) [PMID 31678930]; MYC (BIND) [PMID 12808131]; NAP1L1 (BioGRID) [PMID 31678930]; NAP1L4 (BioGRID) [PMID 31678930]; NAT10 (BioGRID) [PMID 31678930]; NCAPG2 (BioGRID) [PMID 31678930]; NECTIN2 (BioGRID) [PMID 31678930]; NISCH (BioGRID) [PMID 31678930]; NME2 (BioGRID) [PMID 31678930]; NOTCH2 (BioGRID) [PMID 31678930]; NQO2 (BioGRID) [PMID 22939629]; OCLN (BioGRID) [PMID 31678930]; PAK4 (BioGRID) [PMID 31678930]; PANX1 (BioGRID) [PMID 31678930]; PDCD6IP (IntAct/BioGRID) [PMID 32707033]; PEX5 (BioGRID) [PMID 31678930]; PIK3R1 (BioGRID) [PMID 31678930]; PIK3R2 (BioGRID) [PMID 31678930]; PKM (IntAct) [PMID 24606918].
RPS6KA2 interacts with PKP4 (BioGRID) [PMID 31678930]; PLEKHA5 (BioGRID) [PMID 31678930]; PPFIBP1 (BioGRID) [PMID 31678930]; PPP1R9B (IntAct/BioGRID) [PMID 32707033]; PPP2R5D (BioGRID) [PMID 31678930]; PPP6R2 (BioGRID) [PMID 31678930]; PRKCA (IntAct) [PMID 16810323]; PRKCE (IntAct) [PMID 16810323]; PRKN (BioGRID) [PMID 35256949]; PTGES3 (IntAct/BioGRID) [PMID 32707033]; RANBP6 (BioGRID) [PMID 31678930]; RICTOR (BioGRID) [PMID 31678930]; ROR2 (BioGRID) [PMID 31678930]; RPL34 (IntAct/BioGRID) [PMID 31980649]; RPL7L1 (IntAct/BioGRID) [PMID 32707033]; RPS15 (IntAct/BioGRID) [PMID 31980649]; RPS6 (IntAct) [PMID 16810323]; RPS6KA1 (IntAct/BioGRID) [PMID 23455922, 31980649, 32707033, 33961781]; RPS6KA3 (IntAct/BioGRID) [PMID 31980649, 32707033, 33961781]; RRP1B (IntAct) [PMID 20926688]; SBF1 (BioGRID) [PMID 31678930]; SCRIB (IntAct/BioGRID) [PMID 29144123, 30126976, 31678930]; SFN (IntAct) [PMID 36931259]; SHANK1 (IntAct/HPRD) [PMID 16217014, 29144123, 30126976]; SHROOM3 (IntAct/BioGRID) [PMID 25852190].
RPS6KA2 interacts with SLC12A2 (BioGRID) [PMID 31678930]; SLC1A5 (BioGRID) [PMID 31678930]; SLC25A1 (IntAct/BioGRID) [PMID 32707033]; SLC38A1 (BioGRID) [PMID 31678930]; SLC38A2 (BioGRID) [PMID 31678930]; SLC39A10 (BioGRID) [PMID 31678930]; SLC3A2 (BioGRID) [PMID 31678930]; SLC4A7 (BioGRID) [PMID 31678930]; SLC6A15 (BioGRID) [PMID 31678930]; SLC6A8 (BioGRID) [PMID 31678930]; SLC7A5 (BioGRID) [PMID 31678930]; SNAP23 (BioGRID) [PMID 31678930]; SPRED2 (IntAct/BioGRID) [PMID 28514442]; SRPRA (BioGRID) [PMID 31678930]; STEAP3 (BioGRID) [PMID 31678930]; STK39 (BioGRID) [PMID 31678930]; STRADB (IntAct/BioGRID) [PMID 28514442]; STXBP2 (BioGRID) [PMID 22939629]; STXBP3 (BioGRID) [PMID 31678930]; SUDS3 (BioGRID) [PMID 31678930]; SYK (DIP) [PMID 9218456]; TELO2 (BioGRID) [PMID 31678930]; THUMPD3 (BioGRID) [PMID 31678930]; TOP3B (BioGRID) [PMID 35748872]; TP53 (BioGRID) [PMID 15867353].
RPS6KA2 interacts with TRIM11 (IntAct/BioGRID) [PMID 28514442, 33961781]; TRIM25 (BioGRID) [PMID 29117863]; TRIM67 (BioGRID) [PMID 36215168]; TSR1 (BioGRID) [PMID 31678930]; TUBB3 (BioGRID) [PMID 31678930]; UPF1 (BioGRID) [PMID 31678930]; USP9X (IntAct/BioGRID) [PMID 32707033]; VAMP3 (BioGRID) [PMID 31678930]; VANGL1 (BioGRID) [PMID 31678930]; VANGL2 (BioGRID) [PMID 31678930]; VIRMA (BioGRID) [PMID 29507755]; VPS52 (BioGRID) [PMID 31678930]; WASHC2C (BioGRID) [PMID 31678930]; WDR6 (BioGRID) [PMID 31678930]; YES1 (BioGRID) [PMID 31678930]; YKT6 (BioGRID) [PMID 31678930]; YTHDF1 (BioGRID) [PMID 31678930]; YWHAE (IntAct) [PMID 36931259]; ZCCHC3 (BioGRID) [PMID 31678930]; ZMYM5 (IntAct/BioGRID) [PMID 26186194, 28514442].